Relations of Homo sapiens NR1D1 in curated interaction databases, through Pathway Commons

NR1D1 interacts with APOA4 (IntAct) [PMID 24311788]; APP (BioGRID) [PMID 21832049]; BACH1 (IntAct) [PMID 35914814]; C1D (BioGRID) [PMID 9405624]; CIAO2A (BioGRID) [PMID 33961781]; CIART (DIP) [PMID 24737000]; EEF1AKMT3 (BioGRID) [PMID 33961781]; EPHA4 (IntAct) [PMID 31413325]; HDAC3 (IntAct/DIP/BioGRID) [PMID 20534529]; HNF1A (BIND) [PMID 14988562]; HNF4A (BIND) [PMID 14988562]; HUWE1 (IntAct/DIP/BioGRID) [PMID 20534529]; IL17F (IntAct) [PMID 33179750]; INPP1 (BioGRID) [PMID 24722188, 26871637]; KIF22 (BIND) [PMID 15604093]; MAX (BIND) [PMID 12808131]; MYC (BIND) [PMID 12808131]; MYCBP2 (IntAct/DIP/BioGRID) [PMID 20534529]; NCOR1 (BIND/IntAct/DIP/BioGRID/HPRD) [PMID 8948627, 15604093, 20581824]; NCOR2 (BIND/BioGRID/HPRD) [PMID 15604093, 16219912]; NR1D2 (BIND/IntAct/BioGRID/HPRD) [PMID 15604093, 28514442, 33961781]; NR2E3 (BioGRID/HPRD) [PMID 15190009, 25703721]; PKM (IntAct) [PMID 24606918]; RPS27A (DIP) [PMID 20534529]; SHANK3 (IntAct/BioGRID) [PMID 21653829].
NR1D1 interacts with SLFN11 (BioGRID) [PMID 33536335]; SPG21 (IntAct/BioGRID) [PMID 32296183]; SPSB2 (BioGRID) [PMID 33961781]; SPSB4 (BioGRID) [PMID 31607207, 33961781]; TDO2 (IntAct/BioGRID) [PMID 32296183]; TFCP2 (BioGRID) [PMID 29091762]; UBA52 (DIP) [PMID 20534529]; UBB (DIP) [PMID 20534529]; UBC (IntAct/DIP) [PMID 20534529]; YAP1 (BioGRID) [PMID 29091762].